Phenotype: chemical compound accumulation: increased (mercury(2+))
Species: Saccharomyces cerevisiae S288C
Database: Saccharomyces Genome Database phenotype annotations
Parent terms: is a chemical compound accumulation: increased

Genes whose perturbation gives this phenotype (30):
- BNI1 (formin BNI1): null, homozygous diploid, mercury dichloride (100μM), 2~4-fold increase in the intracellular mercury ion content relative to wt PMID:39057376
- YLR111W (uncharacterized protein): null, homozygous diploid, mercury dichloride (100μM), 2~4-fold increase in the intracellular mercury ion content relative to wt PMID:39057376
- IDP1 (isocitrate dehydrogenase (NADP(+)) IDP1): null, homozygous diploid, mercury dichloride (100μM), 5~12-fold increase in the intracellular mercury ion content relative to wt PMID:39057376
- VOA1 (Voa1p): null, homozygous diploid, mercury dichloride (100μM), 5~12-fold increase in the intracellular mercury ion content relative to wt PMID:39057376
- PIM1 (ATP-dependent Lon protease PIM1): null, homozygous diploid, mercury dichloride (100μM), 2~4-fold increase in the intracellular mercury ion content relative to wt PMID:39057376
- DAL81 (Dal81p): null, homozygous diploid, mercury dichloride (100μM), 2~4-fold increase in the intracellular mercury ion content relative to wt PMID:39057376
- CTR1 (high-affinity Cu transporter CTR1): null, homozygous diploid, mercury dichloride (100μM), 2~4-fold increase in the intracellular mercury ion content relative to wt PMID:39057376
- ADA2 (chromatin-binding transcription regulator ADA2): null, homozygous diploid, mercury dichloride (100μM), 2~4-fold increase in the intracellular mercury ion content relative to wt PMID:39057376
- ELO3 (fatty acid elongase ELO3): null, homozygous diploid, mercury dichloride (100μM), 2~4-fold increase in the intracellular mercury ion content relative to wt PMID:39057376
- GLR1 (glutathione-disulfide reductase GLR1): null, homozygous diploid, mercury dichloride (100μM), 2~4-fold increase in the intracellular mercury ion content relative to wt PMID:39057376
- IES6 (Ies6p): null, homozygous diploid, mercury dichloride (100μM), 2~4-fold increase in the intracellular mercury ion content relative to wt PMID:39057376
- ANP1 (Anp1p): null, homozygous diploid, mercury dichloride (100μM), 25-fold increase in the intracellular mercury ion content relative to wt PMID:39057376
- POP2 (CCR4-NOT core DEDD family RNase subunit POP2): null, homozygous diploid, mercury dichloride (100μM), 2~4-fold increase in the intracellular mercury ion content relative to wt PMID:39057376
- YCF1 (ATP-binding cassette glutathione S-conjugate transporter YCF1): null, homozygous diploid, mercury dichloride (100μM), 2~4-fold increase in the intracellular mercury ion content relative to wt PMID:39057376
- YNL296W: null, homozygous diploid, mercury dichloride (100μM), 2~4-fold increase in the intracellular mercury ion content relative to wt PMID:39057376
- RPS6A (40S ribosomal protein eS6 RPS6A): null, homozygous diploid, mercury dichloride (100μM), 5~12-fold increase in the intracellular mercury ion content relative to wt PMID:39057376
- SOD1 (superoxide dismutase SOD1): null, homozygous diploid, mercury dichloride (100μM), 2~4-fold increase in the intracellular mercury ion content relative to wt PMID:39057376
- LTE1 (mitotic regulator LTE1): null, homozygous diploid, mercury dichloride (100μM), 2~4-fold increase in the intracellular mercury ion content relative to wt PMID:39057376
- PAF1 (Paf1p): null, homozygous diploid, mercury dichloride (100μM), 5~12-fold increase in the intracellular mercury ion content relative to wt PMID:39057376
- VMA8 (H(+)-transporting V1 sector ATPase subunit D): null, homozygous diploid, mercury dichloride (100μM), 2~4-fold increase in the intracellular mercury ion content relative to wt PMID:39057376
- YEL045C: null, homozygous diploid, mercury dichloride (100μM), 2~4-fold increase in the intracellular mercury ion content relative to wt PMID:39057376
- YDR114C (uncharacterized protein): null, homozygous diploid, mercury dichloride (100μM), 2~4-fold increase in the intracellular mercury ion content relative to wt PMID:39057376
- AFT1 (DNA-binding transcription factor AFT1): null, homozygous diploid, mercury dichloride (100μM), 2~4-fold increase in the intracellular mercury ion content relative to wt PMID:39057376
- VPS27 (ESCRT-0 subunit protein VPS27): null, homozygous diploid, mercury dichloride (100μM), 2~4-fold increase in the intracellular mercury ion content relative to wt PMID:39057376
- BEM4 (Bem4p): null, homozygous diploid, mercury dichloride (100μM), 2~4-fold increase in the intracellular mercury ion content relative to wt PMID:39057376
- FKS1 (1,3-beta-D-glucan synthase): null, homozygous diploid, mercury dichloride (100μM), 2~4-fold increase in the intracellular mercury ion content relative to wt PMID:39057376
- PEP3 (tethering complex subunit PEP3): null, homozygous diploid, mercury dichloride (100μM), 5~12-fold increase in the intracellular mercury ion content relative to wt PMID:39057376
- LEM3 (Lem3p): null, homozygous diploid, mercury dichloride (100μM), 2~4-fold increase in the intracellular mercury ion content relative to wt PMID:39057376
- VPS33 (tethering complex ATP-binding subunit VPS33): null, homozygous diploid, mercury dichloride (100μM), 2~4-fold increase in the intracellular mercury ion content relative to wt PMID:39057376
- OPI9 (Dubious open reading frame; unlikely to encode a functional protein, based on available experimental and comparative sequence data; partially overlaps the verified ORF VRP1/YLR337C): null, homozygous diploid, mercury dichloride (100μM), 29-fold increase in the intracellular mercury ion content relative to wt PMID:39057376
